Organism: Mus musculus
Source: miEAA, GO Annotations indirect mature

microRNAs (8):
mmu-miR-3057-3p mmu-miR-3082-5p mmu-miR-466f-3p mmu-miR-466q mmu-miR-467f mmu-miR-669c-3p mmu-miR-743a-3p mmu-miR-743b-3p

microRNA set: response to chromate (GO:0046687)
